microRNA set: RGL2
Species: Homo sapiens
Database: miEAA, miRTarBase mature

microRNAs (26):
- hsa-miR-142-3p
- hsa-miR-196a-5p
- hsa-miR-196b-5p
- hsa-miR-19a-5p
- hsa-miR-19b-1-5p
- hsa-miR-19b-2-5p
- hsa-miR-200a-5p
- hsa-miR-200b-5p
- hsa-miR-203a-3p
- hsa-miR-203a-5p
- hsa-miR-2052
- hsa-miR-299-5p
- hsa-miR-29b-2-5p
- hsa-miR-335-5p
- hsa-miR-409-5p
- hsa-miR-4255
- hsa-miR-4649-3p
- hsa-miR-4795-3p
- hsa-miR-5008-5p
- hsa-miR-506-5p
- hsa-miR-544b
- hsa-miR-6089
- hsa-miR-659-3p
- hsa-miR-6840-3p
- hsa-miR-7848-3p
- hsa-miR-874-5p
